Gene set: cervical squamous cell carcinoma
Species: Homo sapiens
Database: Harmonizome dataset DISEASES Text-mining Gene-Disease Association Evidence Scores
Description: A cervix carcinoma that has_material_basis_in squamous cells of the cervix. (Human Disease Ontology, DOID_3744)
Set type: disease
Association: gene-disease associations from automated text-mining of biomedical literature
Measurement: association by text-mining

Genes (160):
OSMR, ATRAID, DNAJC9, TYMP, RPL39L, CDKN2A, SLC52A3, NUCKS1, PUF60, TP53, ST6GAL1, TRIO, C1QBP, SERPINB4, KCNH6, SCIN, DROSHA, BRDT, HDAC10, BCL2L2, DKK3, SLC39A6, EGFR, MCM4, CD109,
IL10RB, TAGLN2, MAX, MIR96, TRIM27, VEGFC, CKS2, ITPKC, LRRC38, STAT3, CDH1, HLTF, PDZD2, IL12RB2, RGS1, TMPRSS4, PRKCD, RARB, GTF2H4, KRT14, MCM3, RASSF1, TBX2, MLH3, KRT19,
GP5, PCNA, MIR10A, PIWIL1, MCM5, ETV5, BIRC5, MIR146A, CCNG1, HDGF, SLURP1, MKI67, REV1, IL10RA, ST3GAL4, MMP2, PIAS3, BCL2, TAPBP, SIAH1, ACADVL, MYC, IFITM1, CYP26A1, KRT13,
SKP2, RAD52, CD34, UBIAD1, DVL1, SFRP5, RAPGEF1, SYNE1, ERAP1, CDC6, IL12RB1, HLA-C, F8, ARNT, LGALS9, BSG, GAPDH, BAG3, UPK3A, IGFBP6, MIB1, CXCL14, PTGS2, CRK, DCLK3,
CCND1, BIRC7, BAK1, NME1, CEACAM6, KRT17, CD24, FHIT, MIR203A, LAMB3, ROCK2, ARHGDIA, EZH2, SOX2, KRT8, CDC25B, GAGE12G, WNT2, BECN1, SFRP4, DAXX, CD226, C19orf33, SPP1, GATA6,
ERBB2, CDK7, ERCC2, PDPN, KRT7, ROCK1P1, IFNA1, CEBPB, DAP, MIR31, KLK7, FXYD5, RTN4, PSCA, SFRP2, ROCK1, LIG4, ITGA6, NME1-NME2, CANX, NFKB1, CCNB1, SFN, CD74, LORICRIN,
ITGB1, CDKN1A, FGFR2, SLC6A14, CLEC3A, DNTT, CLEC2B, KCNE1, GAGE12F, CD82
